Organism: Homo sapiens
Source: Enrichr library PFOCR Pathways 2023
Set type: genes read from a pathway figure of a published paper
Resource: https://pfocr.wikipathways.org/

Genes (30):
- CYP1A1 (cytochrome P450 family 1 subfamily A member 1)
- PTEN (phosphatase and tensin homolog)
- EGFR (epidermal growth factor receptor)
- CCNE1 (cyclin E1)
- SRI (sorcin)
- IGF1 (insulin like growth factor 1)
- FGF8 (fibroblast growth factor 8)
- HGF (hepatocyte growth factor)
- ANXA7 (annexin A7)
- GRP (gastrin releasing peptide)
- CP (ceruloplasmin)
- MAPKAPK2 (MAPK activated protein kinase 2)
- RAC1 (Rac family small GTPase 1)
- GAST (gastrin)
- CBL (Cbl proto-oncogene)
- ITPR1 (inositol 1,4,5-trisphosphate receptor type 1)
- LGALS3 (galectin 3)
- PTK2B (protein tyrosine kinase 2 beta)
- APOA1 (apolipoprotein A1)
- STAT3 (signal transducer and activator of transcription 3)
- GRB2 (growth factor receptor bound protein 2)
- GAB1 (GRB2 associated binding protein 1)
- ATF2 (activating transcription factor 2)
- HRAS (HRas proto-oncogene, GTPase)
- AR (androgen receptor)
- FGF1 (fibroblast growth factor 1)
- BDKRB2 (bradykinin receptor B2)
- SOST (sclerostin)
- ELK1 (ETS transcription factor ELK1)
- MET (MET proto-oncogene, receptor tyrosine kinase)

Gene set: PMC6200414 F3
Study: PMC6200414
